Organism: Homo sapiens
Source: Gene Ontology annotations
Aspect: biological process
Evidence codes: ISS sequence or structural similarity

Genes annotated directly (1):
- P2RX4 (purinergic receptor P2X 4): involved in, ISS

Further genes annotated to more specific terms (4):
KCNA1, KCNK2, TMEM87A, KCNK4

GO term: sensory perception of touch
The series of events required for an organism to receive a touch stimulus, convert it to a molecular signal, and recognize and characterize the signal. This is a neurological process. The perception of touch in animals is mediated by mechanoreceptors in the skin and mucous membranes and is the sense by which contact with objects gives evidence as to certain of their qualities. Different types of touch can be perceived (for example, light, coarse, pressure and tickling) and the stimulus may be external or internal (e.g. the feeling of a full stomach).
Identifier: GO:0050975
Synonyms: perception of touch; tactile sense; taction; tactition
Parent terms: is a sensory perception of mechanical stimulus
Child terms with annotated genes: detection of mechanical stimulus involved in sensory perception of touch (4)
